Organism: Rattus norvegicus
Source: miEAA, miRTarBase mature

microRNAs (13):
- rno-miR-485-5p
- rno-miR-133a-5p
- rno-miR-290
- rno-let-7b-5p
- rno-let-7e-5p
- rno-miR-338-3p
- rno-miR-98-5p
- rno-miR-320-3p
- rno-miR-204-5p
- rno-miR-34a-5p
- rno-let-7a-5p
- rno-miR-382-5p
- rno-miR-139-5p

microRNA set: Tagln
